# Cirrhosis-dystonia-polycythemia-hypermanganesemia syndrome

Organism: Homo sapiens
Source: Orphanet rare diseases and associated genes

A rare disorder of manganese transport characterized by childhood onset of extrapyramidal movement disorder (including dystonia, tremor, and bradykinesia), liver cirrhosis, polycythemia, and hypermanganesemia. Cases with spastic paraparesis without extrapyramidal dysfunction have also been reported. Cognitive functions are preserved. Brain imaging findings are consistent with deposition of manganese in the basal ganglia, dentate nucleus, brain stem, and anterior pituitary.

Associated genes (1):
- SLC30A10 (solute carrier family 30 member 10): disease-causing germline mutation(s), PMID:22341972

Identifier: ORPHA:309854
Parent terms: is a Disorder of manganese transport; is a Rare parkinsonian syndrome due to genetic neurodegenerative disease; is a Rare metabolic liver disease; is a Rare parkinsonian syndrome due to neurodegenerative disease
